Organism: Homo sapiens
Source: miEAA, miRBase Seed family mature

microRNAs (1):
hsa-miR-548q

microRNA set: CUGGUGC
